Compound: AP-7
Species: Homo sapiens
Database: Probes & Drugs

Targets (11):
- BLM (BLM RecQ like helicase): biochemical pActivity 8.3
- GRIN1 (glutamate ionotropic receptor NMDA type subunit 1): biochemical pActivity 6.11
- GRIN2A (glutamate ionotropic receptor NMDA type subunit 2A): biochemical pActivity 6.11
- GRIN2B (glutamate ionotropic receptor NMDA type subunit 2B): biochemical pActivity 6.11
- GRIN2C (glutamate ionotropic receptor NMDA type subunit 2C): biochemical pActivity 6.11
- GRIN2D (glutamate ionotropic receptor NMDA type subunit 2D): biochemical pActivity 6.11
- GRIN3A (glutamate ionotropic receptor NMDA type subunit 3A): biochemical pActivity 6.11
- GRIN3B (glutamate ionotropic receptor NMDA type subunit 3B): biochemical pActivity 6.11
- LMNA (lamin A/C): biochemical pActivity 4.45
- NPSR1 (neuropeptide S receptor 1): biochemical pActivity 4.5
- PTPN11 (protein tyrosine phosphatase non-receptor type 11): biochemical pActivity 5.2
